(S)-3-amino-2-methylpropionate:2-oxoglutarate transaminase activity
Xenopus laevis, Gene Ontology annotations

Catalysis of the reaction: (S)-3-amino-2-methylpropanoate + 2-oxoglutarate = 2-methyl-3-oxopropanoate + L-glutamate.

Identifier: GO:0047298
Synonyms: (S)-3-amino-2-methylpropionate aminotransferase activity; (S)-3-amino-2-methylpropionate transaminase activity
Parent terms: is a transaminase activity
Aspect: molecular function
Evidence codes: IEA electronic annotation

Genes annotated directly (2):
- abat.L (4-aminobutyrate aminotransferase L homeolog): enables, IEA
- abat.S (4-aminobutyrate aminotransferase S homeolog): enables, IEA
